# maxillary process

Organism: Mus musculus
Source: Alliance of Genome Resources curated wild-type expression
Aspect: anatomical structure
Further genes annotated only to more specific terms: 1460

Genes expressed here (354):
- Fus: (TS19, RNA in situ) PMID:20059953
- Sox11: (TS20, RNA in situ) PMID:27241892
- Kitl: (TS19, RNA in situ) PMID:1714375
- Tbx3: (TS20, RNA in situ) PMID:8853987
- Hic1: (TS19, RNA in situ) PMID:40355462; (TS20, knock-in reporter) PMID:21309068
- Myc: (TS19, RNA in situ) PMID:20059953
- Qrich1: (TS20, RNA in situ) PMID:30281152
- Cyp1a1: (TS20, RT-PCR) PMID:10048155
- Cux2: (TS19, RNA in situ) PMID:12971989
- Chd4 (chromodomain helicase DNA binding protein 4): (TS19, RNA in situ) PMID:20059953
- Wnt2: (TS20, RNA in situ) PMID:18364260
- Myb: (TS20, RT-PCR) PMID:15578713
- Gtf2ird1: (TS19, immunohistochemistry) PMID:12971990; (TS20, immunohistochemistry) PMID:12971990
- Birc5: (TS20, RT-PCR) PMID:15578713
- Id3: (TS20, RT-PCR) PMID:19349107
- Emx2: (TS19, RNA in situ) PMID:20059953
- Ecd: (TS19, RNA in situ) PMID:20059953
- Otud6b: (TS20, knock-in reporter) PMID:28343629
- Dlk1: (TS20, RNA in situ) PMID:24860997
- Ephb2: (TS20, immunohistochemistry) PMID:19032981
- Taf1: (TS19, RNA in situ) PMID:20059953
- Nfib: (TS19, RNA in situ) PMID:20059953
- Dkk1 (dickkopf WNT signaling pathway inhibitor 1): (TS20, RNA in situ) PMID:25545010
- Etv5: (TS19, RNA in situ) PMID:20059953
- Fem1c: (TS19, RNA in situ) PMID:20059953
- Armh4: (TS20, RNA in situ) PMID:31655130
- Rnf10: (TS20, knock-in reporter) PMID:24194600
- Zfp398: (TS19, RNA in situ) PMID:20059953
- Lsm4 (LSM4 homolog, U6 small nuclear RNA and mRNA degradation associated): (TS19, RNA in situ) PMID:20059953
- Rcor2: (TS19, RNA in situ) PMID:20059953
- Nfkbib: (TS19, RNA in situ) PMID:20059953
- Foxj3: (TS19, RNA in situ) PMID:15366017
- Pias1: (TS19, RNA in situ) PMID:20059953
- Irx3: (TS19, RNA in situ) PMID:20059953
- Sncaip: (TS19, RNA in situ) PMID:20059953
- Dmd: (TS20, RNA in situ) PMID:8589441
- Srebf2: (TS19, RNA in situ) PMID:20059953
- Snai1: (TS19, RNA in situ) PMID:20059953
- Phf5a: (TS19, RNA in situ) PMID:20059953
- Runx2 (runt related transcription factor 2): (TS21, RNA in situ) PMID:39831750
- Satb2: (TS19, RNA in situ) PMID:21089028; (TS20, RNA in situ) PMID:16960803
- Fat1: (TS20, RNA in situ) PMID:10741417
- Otx1: (TS19, RNA in situ) PMID:20059953
- Plec: (TS19, RNA in situ) PMID:38928066
- Six3: (TS19, RT-PCR) PMID:29423138
- Cnot3: (TS19, RNA in situ) PMID:20059953
- Tle5: (TS19, RNA in situ) PMID:20059953
- Ibsp: (TS20, RT-PCR) PMID:15578713
- Mki67: (TS21, immunohistochemistry) PMID:41492083
- Bcl11a: (TS20, knock-in reporter) PMID:27453576
- Pax7: (TS19, RNA in situ) PMID:20059953
- Trp53inp2: (TS19, RNA in situ) PMID:17238154
- Nr3c1: (TS20, RT-PCR) PMID:10048155
- Meis1: (TS19, RNA in situ) PMID:20059953
- Foxn2: (TS19, RNA in situ) PMID:12351180
- Dlx5: (TS19, RNA in situ) PMID:20059953; (TS19, RT-PCR) PMID:31340933
- Notch1: (TS20, RNA in situ) PMID:9108364
- Pecam1: (TS20, immunohistochemistry) PMID:26646502
- Men1: (TS19, RNA in situ) PMID:20059953
- Nfatc4: (TS19, RNA in situ) PMID:20059953
- Zeb2: (TS19, RNA in situ) PMID:20059953
- Nfya: (TS19, RNA in situ) PMID:20059953
- Myog: (TS19, RNA in situ) PMID:20059953
- Fgfr2: (TS19, RNA in situ) PMID:1667382
- Pqbp1: (TS19, RNA in situ) PMID:20059953
- Cyp26b1: (TS19, RNA in situ) PMID:11520679
- Trp63: (TS20, RNA in situ) PMID:21042780
- S1pr4: (TS19, RNA in situ) PMID:18924241
- Clec11a: (TS20, RT-PCR) PMID:15578713
- Smyd1: (TS19, RNA in situ) PMID:20059953
- Ncor2: (TS19, RNA in situ) PMID:20059953
- Notch3: (TS20, RNA in situ) PMID:9108364
- Gli3: (TS19, RNA in situ) PMID:9655803; (TS19, RNA in situ) PMID:20059953; 2 more
- Irx6 (Iroquois homeobox 6): (TS19, RNA in situ) PMID:20059953
- Cav3: (TS20, RT-PCR) PMID:15578713
- Epha3: (TS20, RNA in situ) PMID:25073978
- Phtf1: (TS19, RNA in situ) PMID:20059953
- Ndnf: (TS19, RNA in situ) PMID:20016822
- Crim1: (TS19, RNA in situ) PMID:10642437
- Cyp26c1: (TS20, RNA in situ) PMID:12915310
- Tcf7l2: (TS19, RNA in situ) PMID:19303461
- Dpp6: (TS19, RT-PCR) PMID:20817268; (TS20, RT-PCR) PMID:20817268; 2 more
- Hdac2: (TS19, RNA in situ) PMID:20979029
- Psmc3: (TS19, RNA in situ) PMID:20059953
- Spry2: (TS19, RNA in situ) PMID:17693063
- Dnmt3a: (TS19, RNA in situ) PMID:20059953
- Ctnnb1: (TS19, RNA in situ) PMID:19303461
- Six1: (TS19, RNA in situ) PMID:20059953
- Xrcc6: (TS19, RNA in situ) PMID:20059953
- Lef1: (TS20, RNA in situ) PMID:25545010; (TS20, RNA in situ) PMID:18572160; 4 more
- Zfp36l1: (TS19, RNA in situ) PMID:20059953
- Tsc22d1: (TS19, RNA in situ) PMID:20059953
- Wwtr1: (TS19, RNA in situ) PMID:20059953
- Btg1: (TS19, RNA in situ) PMID:20059953
- Cdca4: (TS19, RNA in situ) PMID:16546331
- Esrp2: (TS19, RNA in situ) PMID:33234718
- Trps1 (transcriptional repressor GATA binding 1): (TS19, RNA in situ) PMID:22427063; (TS19, RNA in situ) PMID:20059953; 1 more
- Sema3c: (TS19, RNA in situ) PMID:11231073
- Ybx3: (TS19, RNA in situ) PMID:20059953
- Nedd8: (TS19, RNA in situ) PMID:20059953
- Satb1: (TS19, RNA in situ) PMID:20059953
- Rab34: (TS20, knock-in reporter) PMID:38852507
- Zfp775: (TS19, RNA in situ) PMID:20059953
- Tcf7: (TS19, RNA in situ) PMID:19303461; (TS19, RNA in situ) PMID:20059953
- Gata3: (TS19, RNA in situ) PMID:34272563; (TS19, RNA in situ) PMID:20059953
- Kif2c: (TS20, knock-in reporter) PMID:24194600
- Pml: (TS19, RNA in situ) PMID:20059953
- Prdm1: (TS19, RNA in situ) PMID:20059953
- Pgf: (TS20, immunohistochemistry) PMID:26646502
- Kat6b (K(lysine) acetyltransferase 6B): (TS19, RNA in situ) PMID:10821753
- Dag1 (dystroglycan 1): (TS20, RNA in situ) PMID:8589441
- Foxl2: (TS19, RNA in situ) PMID:41253813
- Rnf14: (TS19, RNA in situ) PMID:20059953
- Klf12: (TS19, RNA in situ) PMID:20059953
- Nelfcd: (TS19, RNA in situ) PMID:20059953
- Polr3h (polymerase (RNA) III (DNA directed) polypeptide H): (TS19, RNA in situ) PMID:20059953
- Shh (sonic hedgehog signaling molecule): (TS19, RNA in situ) PMID:18572160; (TS19, RNA in situ) PMID:10603340; 3 more
- Pbx3: (TS19, RNA in situ) PMID:16434237
- Notch2 (notch 2): (TS20, RNA in situ) PMID:9108364
- Rps6ka4: (TS19, RNA in situ) PMID:20059953
- Tle2: (TS19, RNA in situ) PMID:20059953
- Zfp871: (TS19, RNA in situ) PMID:20059953
- Tgfb3: (TS20, northern) PMID:8050368
- Prdm16: (TS19, RNA in situ) PMID:20059953
- Lpar1: (TS19, RNA in situ) PMID:18924241
- Pitx2: (TS20, knock-in reporter) PMID:17384148
- Meox2: (TS19, RNA in situ) PMID:41253813; (TS19, RNA in situ) PMID:20059953
- Inhba: (TS20, RNA in situ) PMID:7821227
- Dbn1: (TS20, knock-in reporter) PMID:24194600
- Hba-x: (TS20, RT-PCR) PMID:15578713
- Cd44: (TS20, RNA in situ) PMID:33013468
- Pbx2: (TS19, RNA in situ) PMID:20059953
- Smarca1: (TS19, RNA in situ) PMID:20059953
- Ncoa4: (TS19, RNA in situ) PMID:20059953
- Six2: (TS19, RT-PCR) PMID:29423138
- Epha6: (TS20, RNA in situ) PMID:25073978
- Zfp692: (TS19, RNA in situ) PMID:20059953
- Ell2: (TS19, RNA in situ) PMID:20059953
- Irx5: (TS19, RNA in situ) PMID:41253813; (TS19, RNA in situ) PMID:20059953
- Mdk: (TS19, RNA in situ) PMID:7698992; (TS19, immunohistochemistry) PMID:7698992
- Pknox2: (TS19, RNA in situ) PMID:20059953
- Pax1 (paired box 1): (TS19, RNA in situ) PMID:20059953; (TS19, RNA in situ) PMID:24146773
- Ldb2: (TS19, RNA in situ) PMID:20059953
- Twist2: (TS19, RNA in situ) PMID:20059953
- Cnot9: (TS19, RNA in situ) PMID:20059953
- Wnt11: (TS19, RNA in situ) PMID:7547479
- Reln: (TS20, RNA in situ) PMID:11472853
- Ing2: (TS19, RNA in situ) PMID:20059953
- Six3os1: (TS19, RT-PCR) PMID:29423138
- Fgf9: (TS19, RNA in situ) PMID:11165488
- Tbx2: (TS19, RNA in situ) PMID:20059953
- Trp53: (TS21, immunohistochemistry) PMID:41492083
- Pbx1: (TS19, RNA in situ) PMID:20059953
- Phf13: (TS19, RNA in situ) PMID:20059953
- Snai2: (TS19, RNA in situ) PMID:20059953
- Arnt: (TS20, RT-PCR) PMID:10048155
- Hsp90ab1: (TS19, RNA in situ) PMID:20059953
- Ahr: (TS20, RT-PCR) PMID:10048155
- Shox2: (TS19, RNA in situ) PMID:39389973; (TS19, RNA in situ) PMID:41253813
- Nrp1: (TS19, RNA in situ) PMID:11231073
- Tgfb2: (TS20, northern) PMID:8050368
- Clip2: (TS19, RNA in situ) PMID:20059953
- Bhlhe23: (TS19, RNA in situ) PMID:20059953
- Rxrb: (TS19, RNA in situ) PMID:20059953
- Cdk4: (TS19, RNA in situ) PMID:20059953
- Evx2: (TS20, RT-PCR) PMID:15578713
- Plrg1: (TS19, RNA in situ) PMID:20059953
- Nfatc1 (nuclear factor of activated T cells, cytoplasmic, calcineurin dependent 1): (TS19, RNA in situ) PMID:20059953
- Aspn: (TS20, RNA in situ) PMID:11152695
- St18: (TS19, RNA in situ) PMID:20059953
- Mecom: (TS19, RNA in situ) PMID:41253813
- Sox6 (SRY (sex determining region Y)-box 6): (TS19, RNA in situ) PMID:20059953
- Ldb1: (TS19, RNA in situ) PMID:20059953
- Sp5: (TS19, RNA in situ) PMID:20059953
- Pclaf: (TS19, RNA in situ) PMID:16815099
- Fscn1: (TS20, RNA in situ) PMID:15465486
- Fosl2 (fos-like antigen 2): (TS19, RNA in situ) PMID:20059953
- Tcf4: (TS19, RNA in situ) PMID:20059953
- Phf12: (TS19, RNA in situ) PMID:20059953
- Ptch2: (TS20, RNA in situ) PMID:34979374
- Pknox1: (TS19, RNA in situ) PMID:20059953
- Foxd2: (TS19, RNA in situ) PMID:9510020
- Zfp219 (zinc finger protein 219): (TS19, RNA in situ) PMID:20059953
- Tbx15: (TS20, RNA in situ) PMID:9693034; (TS19, RNA in situ) PMID:41253813; 3 more
- Alyref: (TS19, RNA in situ) PMID:20059953
- Scube3 (signal peptide, CUB domain, EGF-like 3): (TS19, RNA in situ) PMID:17258941
- Daam2: (TS20, RNA in situ) PMID:15533824
- Gli1: (TS19, RNA in situ) PMID:9655803; (TS19, RNA in situ) PMID:20059953; 2 more
- Lhx8: (TS19, RNA in situ) PMID:41253813; (TS19, RNA in situ) PMID:20059953
- Aldh1a2: (TS19, RNA in situ) PMID:9106168
- Maff: (TS19, RNA in situ) PMID:20059953
- Klf4: (TS19, RNA in situ) PMID:20059953
- Pantr1: (TS19, RNA in situ) PMID:20016822
- Wnt4: (TS19, RNA in situ) PMID:18364260
- Zfp105: (TS19, RNA in situ) PMID:20059953
- Gabpb1: (TS19, RNA in situ) PMID:20059953
- Vps26b: (TS19, RNA in situ) PMID:16190980
- Sub1: (TS19, RNA in situ) PMID:20059953
- Spp1: (TS20, RT-PCR) PMID:15578713
- Pax9: (TS19, RNA in situ) PMID:20059953
- Bmp4: (TS20, RNA in situ) PMID:7577436; (TS20, RNA in situ) PMID:19608221
- Ankrd10: (TS19, RNA in situ) PMID:20059953
- Gsc: (TS19, RNA in situ) PMID:20059953; (TS19, RT-PCR) PMID:20016822; 1 more
- Mllt10: (TS19, RNA in situ) PMID:20059953
- Zfp790: (TS19, RNA in situ) PMID:20059953
- Jag1: (TS20, RNA in situ) PMID:9108364; (TS19, RNA in situ) PMID:9108364
- Opcml (opioid binding protein/cell adhesion molecule-like): (TS20, RNA in situ) PMID:39349721
- Tgfbr2: (TS20, RNA in situ) PMID:8541216
- Snapc2: (TS19, RNA in situ) PMID:20059953
- Ppp1r17: (TS20, RT-PCR) PMID:15578713
- Msx2: (TS19, RNA in situ) PMID:9207129; (TS20, RNA in situ) PMID:1358591
- Penk: (TS20, knock-in reporter) PMID:24194600
- Atf1: (TS19, RNA in situ) PMID:20059953
- Creb3: (TS19, RNA in situ) PMID:20059953
- Tardbp: (TS19, RNA in situ) PMID:20059953
- Khdrbs1: (TS19, RNA in situ) PMID:20059953
- Pi4k2a: (TS20, knock-in reporter) PMID:19581584
- Sema3a: (TS19, RNA in situ) PMID:11231073
- Smad2: (TS20, immunohistochemistry) PMID:12799085
- Prrx2: (TS19, RNA in situ) PMID:9876178; (TS20, RNA in situ) PMID:9876178
- Sall4: (TS19, RNA in situ) PMID:20059953
- Ahrr: (TS19, RNA in situ) PMID:20059953
- Tcf12: (TS19, RNA in situ) PMID:20059953
- Dab1: (TS20, RNA in situ) PMID:11472853
- Septin5: (TS20, knock-in reporter) PMID:24194600
- Sirt3: (TS19, RNA in situ) PMID:20059953
- Ptch1: (TS19, RNA in situ) PMID:9655803; (TS20, RNA in situ) PMID:9655803
- Nop2: (TS19, RNA in situ) PMID:20059953
- Pax3: (TS19, RNA in situ) PMID:41253813; (TS19, RNA in situ) PMID:20059953
- Tle3: (TS19, RNA in situ) PMID:20059953
- Zbtb18: (TS19, RNA in situ) PMID:20059953
- Pias2: (TS19, RNA in situ) PMID:20059953
- Epha4: (TS19, RNA in situ) PMID:25073978; (TS20, RNA in situ) PMID:25073978; 2 more
- Mycn: (TS19, RNA in situ) PMID:20059953
- Snip1: (TS19, RNA in situ) PMID:20059953
- Frem1: (TS19, RNA in situ) PMID:36495293
- Col1a2: (TS20, RNA in situ) PMID:8785585
- Snrpb: (TS19, RNA in situ) PMID:20059953
- Zfp462: (TS19, RNA in situ) PMID:20059953
- Bmp2: (TS20, RT-PCR) PMID:20016822; (TS19, RT-PCR) PMID:20016822
- Med15: (TS19, RNA in situ) PMID:11414760
- Foxc1 (forkhead box C1): (TS19, RNA in situ) PMID:20059953
- Fli1: (TS19, RNA in situ) PMID:20059953
- Tcf7l1: (TS19, RNA in situ) PMID:19303461
- Nfyb: (TS19, RNA in situ) PMID:20059953
- Fgf8: (TS19, RNA in situ) PMID:11165488
- E2f4 (E2F transcription factor 4): (TS19, RNA in situ) PMID:20059953
- Sox18: (TS19, RNA in situ) PMID:20059953
- Id1: (TS20, RNA in situ) PMID:8405673; (TS20, RT-PCR) PMID:19349107
- Polr2g: (TS19, RNA in situ) PMID:20059953
- Zfp410: (TS19, RNA in situ) PMID:20059953
- Tacc3: (TS19, RNA in situ) PMID:20059953
- Mllt3: (TS19, RNA in situ) PMID:20059953
- Pten: (TS21, immunohistochemistry) PMID:41492083
- Axin2: (TS19, knock-in reporter) PMID:32253237
- Smarca4: (TS19, RNA in situ) PMID:20059953
- Tbx18: (TS19, RNA in situ) PMID:20059953
- Dmp1: (TS20, RT-PCR) PMID:15578713
- Gli2 (GLI-Kruppel family member GLI2): (TS19, RNA in situ) PMID:9655803; (TS20, RNA in situ) PMID:9655803; 1 more
- Srsf10: (TS19, RNA in situ) PMID:20059953
- Sema3f: (TS20, RNA in situ) PMID:11231073
- Hmx1: (TS20, RNA in situ) PMID:11091080
- Id4: (TS20, RT-PCR) PMID:19349107
- Sox9: (TS19, RNA in situ) PMID:20059953
- Sirt6: (TS19, RNA in situ) PMID:20059953
- Ephb3: (TS20, immunohistochemistry) PMID:19032981
- Esrp1: (TS19, RNA in situ) PMID:33234718
- Msx1: (TS21, RNA in situ) PMID:34047208; (TS19, RNA in situ) PMID:8622765; 5 more
- Pdlim1: (TS19, RNA in situ) PMID:20059953
- Foxe1: (TS19, RNA in situ) PMID:19779022
- Klk1b4: (TS20, northern) PMID:8050368
- Glis1: (TS19, RNA in situ) PMID:12385751; (TS19, RNA in situ) PMID:12042312; 1 more
- Smarcb1: (TS19, RNA in situ) PMID:20059953
- Bach1 (BTB and CNC homology 1, basic leucine zipper transcription factor 1): (TS19, RNA in situ) PMID:20059953; (TS20, RT-PCR) PMID:15578713
- Pou3f1: (TS19, RNA in situ) PMID:20059953
- Dnm3os: (TS20, RNA in situ) PMID:15885504
- Tgfb1: (TS20, northern) PMID:8050368
- Fzd1: (TS19, RNA in situ) PMID:18364260
- Polr2c: (TS19, RNA in situ) PMID:20059953
- Pias3: (TS19, RNA in situ) PMID:20059953
- Ruvbl2 (RuvB-like AAA ATPase 2): (TS19, RNA in situ) PMID:20059953
- Grhl2: (TS19, RNA in situ) PMID:31782997; (TS19, RT-PCR) PMID:31782997
- Hey2: (TS19, RNA in situ) PMID:10415358; (TS19, RNA in situ) PMID:20059953
- Mllt1: (TS19, RNA in situ) PMID:20059953
- Tmem26: (TS19, RNA in situ) PMID:21980401
- Zfp521: (TS19, RNA in situ) PMID:20059953
- Tfap2a: (TS20, RNA in situ) PMID:19685247; (TS19, RT-PCR) PMID:20016822; 1 more
- Tyms: (TS20, knock-in reporter) PMID:24194600
- Vegfa (vascular endothelial growth factor A): (TS20, immunohistochemistry) PMID:26646502
- Smo (smoothened, frizzled class receptor): (TS19, RT-PCR) PMID:21859383; (TS20, RT-PCR) PMID:21859383; 4 more
- Rps10: (TS19, RNA in situ) PMID:20059953
- Ets2 (Ets proto-oncogene 2, transcription factor): (TS19, RNA in situ) PMID:20059953
- Foxc2: (TS19, RNA in situ) PMID:9409679
- Prrx1: (TS19, knock-in reporter) PMID:9876178; (TS19, RNA in situ) PMID:9876178; 3 more
- Smarce1 (SWI/SNF related BAF chromatin remodeling complex subunit E1): (TS19, RNA in situ) PMID:20059953
- Utrn: (TS20, RNA in situ) PMID:8589441
- Ndn (necdin, MAGE family member): (TS19, RNA in situ) PMID:20059953
- Meis2: (TS19, RNA in situ) PMID:41253813; (TS19, RNA in situ) PMID:20059953
- Dlx1: (TS19, RT-PCR) PMID:31340933; (TS19, RNA in situ) PMID:9753686; 1 more
- Tfap2c: (TS19, RNA in situ) PMID:8808408
- Ror2: (TS20, RNA in situ) PMID:10651906
- Pcdhga12 (protocadherin gamma subfamily A, 12): (TS20, RNA in situ) PMID:11472853
- Hmga2: (TS19, RNA in situ) PMID:20059953
- Sdc1: (TS19, immunohistochemistry) PMID:2015796
- Dlx6: (TS19, RT-PCR) PMID:31340933
- Lgals7: (TS20, RT-PCR) PMID:15578713
- Brdt: (TS19, RNA in situ) PMID:20059953
- Enpp2: (TS19, RNA in situ) PMID:17366625; (TS19, RNA in situ) PMID:20059953
- Nxn: (TS20, knock-in reporter) PMID:24194600
- Pdlim4 (PDZ and LIM domain 4): (TS19, RNA in situ) PMID:20059953
- Il11ra2 (interleukin 11 receptor subunit alpha 2): (TS20, RNA in situ) PMID:1283314
- Tbx1: (TS20, RNA in situ) PMID:12915323
- Foxi3: (TS19, RNA in situ) PMID:23441037
- Irf6 (interferon regulatory factor 6): (TS19, RNA in situ) PMID:20059953; (TS19, RNA in situ) PMID:33234718
- Hivep2: (TS19, RNA in situ) PMID:20059953
- Dnmt1: (TS19, RNA in situ) PMID:20059953
- Dctn2: (TS20, knock-in reporter) PMID:24194600
- Zfp326: (TS19, RNA in situ) PMID:20059953
- Lrba: (TS19, RNA in situ) PMID:20016822
- Hmgn2: (TS19, RNA in situ) PMID:20059953
- Sox4: (TS20, RNA in situ) PMID:27241892
- Cdh1: (TS19, RNA in situ) PMID:12761851
- Lpar3: (TS19, RNA in situ) PMID:18924241
- Mab21l1: (TS20, RNA in situ) PMID:10349626
- Acvr1b (activin A receptor, type 1B): (TS20, RNA in situ) PMID:7577669
- Dscam: (TS19, RNA in situ) PMID:9426258
- Uhrf1: (TS19, RNA in situ) PMID:20059953
- 9030624G23Rik: (TS19, RNA in situ) PMID:20059953
- Epha7: (TS20, RNA in situ) PMID:25073978; (TS19, RNA in situ) PMID:25073978
- Ruvbl1: (TS19, RNA in situ) PMID:20059953
- Barx1: (TS19, RNA in situ) PMID:7669690; (TS20, RNA in situ) PMID:7669690
- Polr3e: (TS19, RNA in situ) PMID:20059953
- Mafb: (TS19, RNA in situ) PMID:20059953
- Mid1 (midline 1): (TS19, RNA in situ) PMID:20059953
- Strap: (TS19, RNA in situ) PMID:20059953
- Ntf3: (TS20, northern) PMID:8050368; (TS19, knock-in reporter) PMID:8922422
- Alx1 (ALX homeobox 1): (TS19, RNA in situ) PMID:20059953
- Dlx2: (TS19, RT-PCR) PMID:20016822; (TS19, RT-PCR) PMID:31340933; 3 more
- Tfap2b: (TS19, RNA in situ) PMID:40355462; (TS19, RNA in situ) PMID:20059953
- Cdc5l: (TS19, RNA in situ) PMID:20059953
- Negr1: (TS20, RNA in situ) PMID:39349721
- Nhs: (TS19, knock-in reporter) PMID:14564667; (TS20, knock-in reporter) PMID:14564667
- Galnt5: (TS20, RNA in situ) PMID:11159923
- Camkmt: (TS19, RT-PCR) PMID:29423138
- Phospho1: (TS19, RNA in situ) PMID:39831750
- Carm1: (TS19, RNA in situ) PMID:20059953
- Polr2b: (TS19, RNA in situ) PMID:20059953
- Ssbp2: (TS19, RNA in situ) PMID:20059953
- Polr2e: (TS19, RNA in situ) PMID:20059953
- Id2: (TS20, RT-PCR) PMID:19349107
- Osr2: (TS19, RNA in situ) PMID:11520675; (TS19, RNA in situ) PMID:20059953
- Peg3: (TS19, RNA in situ) PMID:20059953
- Col1a1: (TS20, RNA in situ) PMID:8785585
- Ybx1: (TS19, RNA in situ) PMID:20059953

Identifier: EMAPA:17359
Parent terms: is a facial prominence; part of upper jaw primordium
Child terms with annotated genes: maxilla primordium (36); maxillary process mesenchyme (64); palatal shelf (1204); maxillary process epithelium (15); maxillary process skeleton (528); premaxilla (143); maxillary process ectoderm (12)
